Organism: Homo sapiens
Source: ChEA3 tissue library, endocrine glands
Content: genes co-expressed with the factor in samples of this tissue

Co-expressed genes (300):
C5orf34 ELL DONSON CHUK CDKN2AIP ZNF823 RBM24 RELT SMURF1 LCORL TMEM38B OBI1 DCTN5 EAF1 ZNF35 HSPA14 ADAM21 MOB1A ZNF410 HAUS2 RRN3 MFAP3 ZNF8-ERVK3-1 RLF LAMP2
ADAM20 C21orf91 MXD1 KLHL11 CDK2 LEMD3 ZNF57 NUP58 SLC7A5P2 RAB8B KPNA6 RP11-507K12.1 OR7E38P LSMEM1 TOP3A RASAL2 SOCS4 FUBP1 BEND3P1 PCBP2P1 FAM53C KPNA4 ZNF887P RP11-320L11.2 WDR49
ZBTB11 TXNL4B ARL5B ZSCAN20 POLR3D RBM15 GPR3 PPP1R15A GAPVD1 C3orf38 SLC19A2 AGO2 UBXN7 ADCY10 SEPTIN7P6 ZBTB34 ZNF317 MTND4P32 SPDYE6 AMD1 PHF24 SPRTN NEU1 CABLES2 ZNF654
ZNF420 SOS2 OVGP1 ZBTB21 WRN MTND5P26 CTD-2116N17.1 YES1 GEM ZEB1 NEMP1 PPM1AP1 MARK2P8 ODC1 HACD2 ZNF878 ZNF263 ZNF441 SRPK2 ZNF433 LIN54 SCML1 RP11-157K17.5 ZFYVE1 SPTLC1P1
SDCBP IFRD1 RCOR1 TAF9 TYW1B HMGB1P14 SBNO1 AC004980.7 RBL1 YWHAG PNP C4orf46 ATP6V0D1 CTDSPL2 HBS1L VCPKMT DYRK3 NUFIP2 CTD-2006C1.10 TET3 ZNF136 TRIM9 EYA4 ZNF442 MASTL
RRAGD PRPF3 RBM19 CBL SHOX2 TXNDC16 CCDC18 GRPEL2 GLA TAF5 CCDC136 CTD-2540L5.9 NUP153 AC000078.5 GABPB1 TNFAIP6 ZNF586 ONECUT2 MYSM1 GJA9 ZNF844 RHOQP1 RPL21P121 SAMD8 ZNF625-ZNF20
CDH24 KLHL15 EZH2 RFLNB ZNF367 TXLNG CCNT1 AKAP17BP LYPD1 LARP1B RP11-18B3.2 CSAG1 CTD-2561J22.2 CELF1 MKLN1 SRFBP1 ZNF44 ALKBH1 SENP1 ARIH1 AC004980.10 RP4-814D15.1 UHRF2 ATAD2 MED26
WDR47 CDC25A CNOT4 TEX10 ZNF852 NCR3LG1 MTCYBP32 ZNF474 FERMT2 LGALS8 B3GNT5 ZNF700 MEX3C TFRC MAGEA2 PUM1 KYAT1 CTBP2P8 PPP2R2A SLC6A8 THAP12P3 H3C13 GPANK1 RALGAPA1P1 RP11-14I17.1
ZNF670 MEX3B GPNMB BP-21201H5.1 CSNK1G1 GATAD2B TMEM38A SGPP1 PPM1D HECTD2 ILRUN MAP3K19 MAGEA2B DPY19L2P3 NFIL3 PLD6 RNF185 RNGTT COX6A1P2 DDX6 SPTY2D1 ZNF473 IL23R ANKRD17 MAGEA12
CHD1 HDGFL1 RAB28P5 GPR79P MTPN RP11-393I2.2 ADAM20P1 RP11-753G20.2 MBLAC1 AMDHD2 WLS E2F1 AMH WNT16 RP11-330M2.4 LTN1 PDE12 YTHDF3 PVR TBX15 ZBTB10 MAGEC2 HASPIN CFHR3 RPL7AP65
TBC1D22B H3C1 CENPQ DMRTA1 RP11-392O18.2 DDX20 SIRT1 STAM IMPA1 ADNP2 SCYL2 OSTM1 USP36 RP11-1070B7.2 PLEKHF2 MCM7 LRTM3 REM2 TRPM7 ZSCAN21 KCNE4 TNPO2 CHRM4 EGFL6 RBBP5
RP11-309L24.4 ZNF730 ZBTB17 PAQR3 ZNF695 RP11-723O4.3 ATF6 BAG4 VGF CTD-2114J12.1 M6PR LRIF1 HIF1A CTD-2410N18.5 RPL12P24 RBM27 FERRY3 RP11-15H20.8 CTNS H2BC12L ADM VCX3A AGFG1 RPS6KC1 FASTKD5

Transcription factor: HDX (highly divergent homeobox)
